Organism: Rattus norvegicus
Source: Gene Ontology annotations
Aspect: biological process
Evidence codes: IBA biological aspect of ancestor; IEA electronic annotation; ISO sequence orthology

Genes annotated directly (2):
- Nudt15 (nudix hydrolase 15): involved in, ISO
- Samhd1 (SAM and HD domain containing deoxynucleoside triphosphate triphosphohydrolase 1): involved in, IBA; IEA; ISO

GO term: dGTP catabolic process
The chemical reactions and pathways resulting in the breakdown of dGTP, guanosine triphosphate.
Identifier: GO:0006203
Synonyms: dGTP breakdown; dGTP catabolism; dGTP degradation
Parent terms: is a purine deoxyribonucleotide catabolic process; is a deoxyribonucleoside triphosphate catabolic process; is a purine deoxyribonucleoside triphosphate catabolic process; is a dGTP metabolic process
